NCC ionocyte
Danio rerio, ZFIN single-gene phenotypes, by affected structure or process

Integument ionocyte rich in Na-Cl co-transporter (NCC) activity.

Identifier: ZFA:0005579
Synonyms: NCC cell
Parent terms: is a integument ionocyte; part of integument
Aspect: zebrafish anatomy

Genes whose perturbation gives this phenotype (4):
- ca2 (carbonic anhydrase 2): (decreased amount) ca2<ot206/ot206> ZDB-PUB-201022-13
- gcm2 (GCM transcription factor 2): (increased amount) AB + MO5-gcm2 ZDB-PUB-130830-12; (increased amount) WT + MO4-gcm2 ZDB-PUB-110823-31
- slc9a3.2 (solute carrier family 9 member A3, tandem duplicate 2): (increased amount) AB + MO2-slc9a3.2 ZDB-PUB-130830-12
- stc1l (stanniocalcin 1, like): (increased amount) WT + MO1-stc1l ZDB-PUB-150107-2
